DNAJC4 (Homo sapiens): relations recorded in MSigDB transcription factor motif sets

DNAJC4 has its expression controlled by MAZ; PAX2; PCBP1; SP1.